GO term: nucleotide transport
Species: Xenopus laevis
Database: Gene Ontology annotations
Description: The directed movement of a nucleotide, any compound consisting of a nucleoside that is esterified with (ortho)phosphate, into, out of or within a cell.
Identifier: GO:0006862
Parent terms: is a organophosphate ester transport; is a nucleobase-containing compound transport
Child terms with annotated genes: purine nucleotide transport (22); cyclic nucleotide transport (1); nucleotide transmembrane transport (8)
Aspect: biological process
Evidence codes: IEA electronic annotation

Genes annotated directly (3):
- slc25a36.L (solute carrier family 25 (pyrimidine nucleotide carrier), member 36 L homeolog): acts upstream of or within, IEA
- slc25a32.L (solute carrier family 25 (mitochondrial folate carrier), member 32 L homeolog): acts upstream of or within, IEA
- slc25a36.S (solute carrier family 25 (pyrimidine nucleotide carrier), member 36 S homeolog): acts upstream of or within, IEA

Further genes annotated to more specific terms (22):
- calhm2.S (calcium homeostasis modulator 2 S homeolog)
- slc25a42.S (solute carrier family 25 member 42 S homeolog)
- slc25a4.S (solute carrier family 25 member 4 S homeolog)
- calhm6.L (calcium homeostasis modulator family member 6 L homeolog)
- slc17a9.S (solute carrier family 17 member 9 S homeolog)
- calhm1.S (calcium homeostasis modulator 1 S homeolog)
- calhm4.L (calcium homeostasis modulator family member 4 L homeolog)
- slc25a47.L (solute carrier family 25 member 47 L homeolog)
- calhm1.L (calcium homeostasis modulator 1 L homeolog)
- slc25a24.S (solute carrier family 25 member 24 S homeolog)
- slc25a4.L (solute carrier family 25 member 4 L homeolog)
- slc25a5.L (solute carrier family 25 member 5 L homeolog)
- slc17a9.L (solute carrier family 17 member 9 L homeolog)
- calhm3.L (calcium homeostasis modulator 3 L homeolog)
- slc25a23.L (solute carrier family 25 member 23 L homeolog)
- slc25a24.L (solute carrier family 25 member 24 L homeolog)
- calhm3.S (calcium homeostasis modulator 3 S homeolog)
- slc25a5.S (solute carrier family 25 member 5 S homeolog)
- calhm4.S (calcium homeostasis modulator family member 4 S homeolog)
- calhm5.S (calcium homeostasis modulator family member 5 S homeolog)
- calhm2.L (calcium homeostasis modulator 2 L homeolog)
- lrrc8e.L (leucine rich repeat containing 8 VRAC subunit E L homeolog)
